Organism: Xenopus tropicalis
Source: Alliance of Genome Resources disease annotations
Evidence codes: IEA electronic annotation

Associated genes (8):
- ace2 (angiotensin converting enzyme 2): implicated via orthology, IEA based on ACE2 (Hsa)
- c2 (complement C2): implicated via orthology, IEA based on Cfb (Rno)
- ifng (interferon gamma): marker via orthology, IEA based on Ifng (Rno)
- il10 (interleukin 10): implicated via orthology, IEA based on Il10 (Rno)
- LOC100494743 (intercellular adhesion molecule 5): implicated via orthology, IEA based on Icam1 (Rno)
- LOC100494903 (intercellular adhesion molecule 5): implicated via orthology, IEA based on Icam1 (Rno)
- LOC108644500 (intercellular adhesion molecule 3): implicated via orthology, IEA based on Icam1 (Rno)
- mif (macrophage migration inhibitory factor): implicated via orthology, IEA based on Mif (Rno)

Further genes annotated to more specific terms (8):
- il6 (interleukin 6)
- mhc1-uca (major histocompatibility complex, class 1, UC alpha chain)
- cxcl8b.2 (C-X-C motif chemokine ligand 8b gene 2)
- cxcl2 (C-X-C motif chemokine ligand 2)
- cxcl8a.2 (C-X-C motif chemokine ligand 8a gene 2)
- col2a1 (collagen, type II, alpha 1)
- cxcl8a (C-X-C motif chemokine ligand 8a gene 1)
- mhc1-uaa (major histocompatibility complex, class I, UA alpha chain)

Disease: retinitis
Inflammation of the RETINA. It is rarely limited to the retina, but is commonly associated with diseases of the choroid (CHORIORETINITIS) and of the OPTIC DISK (neuroretinitis).
Identifier: DOID:3612
Parent terms: is a retinal disease
Child terms with annotated genes: cytomegalovirus retinitis (2); acute retinal necrosis syndrome (3); chorioretinitis (9)
